# PC(16:1(9Z)/16:0)

Organism: Homo sapiens
Source: Harmonizome dataset HMDB Metabolites of Enzymes
Set type: metabolite
Association: protein-metabolite associations by manual literature curation
Measurement: association by literature curation

Genes (77):
- LPCAT2 (lysophosphatidylcholine acyltransferase 2)
- PLSCR2 (phospholipid scramblase 2)
- PLA2G2C (phospholipase A2 group IIC)
- ARFGAP1 (ARF GTPase activating protein 1)
- PCTP (phosphatidylcholine transfer protein)
- PLA2G2F (phospholipase A2 group IIF)
- PLD6 (phospholipase D family member 6)
- PLA2G4A (phospholipase A2 group IVA)
- ATP8B1 (ATPase phospholipid transporting 8B1)
- PEMT (phosphatidylethanolamine N-methyltransferase)
- PLCD3 (phospholipase C delta 3)
- PLA2G12B (phospholipase A2 group XIIB)
- PLD1 (phospholipase D1)
- PLD2 (phospholipase D2)
- CHKA (choline kinase alpha)
- PTDSS1 (phosphatidylserine synthase 1)
- SCGB1A1 (secretoglobin family 1A member 1)
- PLA2G5 (phospholipase A2 group V)
- ATP11C (ATPase phospholipid transporting 11C (ATP11C blood group))
- PLA2G3 (phospholipase A2 group III)
- PLA2G6 (phospholipase A2 group VI)
- PLB1 (phospholipase B1)
- CEPT1 (choline/ethanolamine phosphotransferase 1)
- PCYT1A (phosphate cytidylyltransferase 1A, choline)
- PCYT1B (phosphate cytidylyltransferase 1B, choline)
- PLA2G2D (phospholipase A2 group IID)
- BDH1 (3-hydroxybutyrate dehydrogenase 1)
- PLA2G10 (phospholipase A2 group X)
- LPCAT1 (lysophosphatidylcholine acyltransferase 1)
- PLSCR4 (phospholipid scramblase 4)
- ATP8A1 (ATPase phospholipid transporting 8A1)
- SGMS2 (sphingomyelin synthase 2)
- APOA5 (apolipoprotein A5)
- SGMS1 (sphingomyelin synthase 1)
- PLSCR3 (phospholipid scramblase 3)
- PITPNM2 (phosphatidylinositol transfer protein membrane associated 2)
- CHPT1 (choline phosphotransferase 1)
- LYPLA2 (lysophospholipase 2)
- PLD4 (phospholipase D family member 4)
- ABCB4 (ATP binding cassette subfamily B member 4)
- CLC (Charcot-Leyden crystal galectin)
- PEBP4 (phosphatidylethanolamine binding protein 4)
- PLA2G2E (phospholipase A2 group IIE)
- PITPNM3 (PITPNM family member 3)
- ATP9A (ATPase phospholipid transporting 9A)
- PLA2G4E (phospholipase A2 group IVE)
- PLA2G1B (phospholipase A2 group IB)
- ATP8A2 (ATPase phospholipid transporting 8A2)
- MOGAT2 (monoacylglycerol O-acyltransferase 2)
- LYPLA1 (lysophospholipase 1)
- PNPLA6 (patatin like domain 6, lysophospholipase)
- PLSCR1 (phospholipid scramblase 1)
- PLA2G4F (phospholipase A2 group IVF)
- PITPNA (phosphatidylinositol transfer protein alpha)
- ATP8B2 (ATPase phospholipid transporting 8B2)
- PITPNM1 (phosphatidylinositol transfer protein membrane associated 1)
- LRAT (lecithin retinol acyltransferase)
- LPCAT3 (lysophosphatidylcholine acyltransferase 3)
- ATP10D (ATPase phospholipid transporting 10D (putative))
- LCAT (lecithin-cholesterol acyltransferase)
- PEBP1 (phosphatidylethanolamine binding protein 1)
- PLSCR5 (phospholipid scramblase family member 5)
- ATP8B4 (ATPase phospholipid transporting 8B4 (putative))
- PLA2G4D (phospholipase A2 group IVD)
- ATP11B (ATPase phospholipid transporting 11B (putative))
- PLTP (phospholipid transfer protein)
- ATP10B (ATPase phospholipid transporting 10B (putative))
- PLA2G12A (phospholipase A2 group XIIA)
- ATP8B3 (ATPase phospholipid transporting 8B3)
- PLA2G4B (phospholipase A2 group IVB)
- PLD3 (phospholipase D family member 3)
- PLA2G2A (phospholipase A2 group IIA)
- ATP11A (ATPase phospholipid transporting 11A)
- PITPNB (phosphatidylinositol transfer protein beta)
- PLA2G15 (phospholipase A2 group XV)
- PLA2G4C (phospholipase A2 group IVC)
- ATP10A (ATPase phospholipid transporting 10A (putative))

Link: http://www.hmdb.ca/metabolites/HMDB08001
